# congenital disorder of glycosylation Ig

Organism: Caenorhabditis elegans
Source: Alliance of Genome Resources disease annotations
Evidence codes: IEA electronic annotation

A congenital disorder of glycosylation I that is characterized by facial dysmorphism (prominent forehead, large ears, thin upper lip), generalized hypotonia, feeding difficulties, moderate to severe developmental delay, progressive microcephaly, frequent upper respiratory tract infections due to impaired immunity with decreased immunoglobulin levels, and decreased coagulation factors and has material basis in homozygous or compound heterozygous mutation in the gene encoding dolichyl-P-mannose:Man-7-GlcNAc-2-PP-dolichyl-alpha-6-mannosyltransferase on chromosome 22q13.

Associated genes (1):
- algn-12 (Dol-P-Man:Man(7)GlcNAc(2)-PP-Dol alpha-1,6-mannosyltransferase): implicated via orthology, IEA based on ALG12 (Hsa)

Identifier: DOID:0080559
Synonyms: ALG12-congenital disorder of glycosylation; ALG12-RELATED DISORDER; CDG1G; CDG Ig; CDGIg; congenital disorder of glycosylation 1g
Parent terms: is a congenital disorder of glycosylation type I; is a autosomal recessive disease
